microRNA set: trachea morphogenesis
Species: Homo sapiens
Database: miEAA, miRPathDB GO Biological process mature

microRNAs (21):
hsa-miR-101-3p, hsa-miR-130a-3p, hsa-miR-130b-3p, hsa-miR-181a-5p, hsa-miR-196a-5p, hsa-miR-196b-5p, hsa-miR-19a-3p, hsa-miR-19b-3p, hsa-miR-214-3p, hsa-miR-301a-3p, hsa-miR-301b-3p, hsa-miR-34a-5p, hsa-miR-34b-5p, hsa-miR-34c-5p, hsa-miR-4295, hsa-miR-449a, hsa-miR-454-3p, hsa-miR-494-3p, hsa-miR-5003-5p, hsa-miR-550a-3p, hsa-miR-9-3p
